# cellular response to nitrogen levels (GO:0043562)

Organism: Caenorhabditis elegans
Source: WormEnrichr library Coexpression Predicted GO Biological Process 2018
Set type: genes predicted for the term from their co-expression with genes already linked to it

Genes (121):
- alg-2 (Protein argonaute-1)
- apc-11 (Anaphase-promoting complex subunit 11)
- arch-1 (Protein archease-like)
- arf-1 (ADP-ribosylation factor 1-like 2)
- asd-1 (RRM domain-containing protein)
- ash-2 (B30.2/SPRY domain-containing protein;Set1/Ash2 histone methyltransferase complex subunit ash-2)
- atg-16.2 (Autophagic-related protein 16.2)
- atg-18 (Autophagy-related protein 18)
- baf-1 (Barrier-to-autointegration factor 1)
- bath-43
- bir-1 (Chromosomal passenger complex protein bir-1)
- blos-1 (Biogenesis of lysosome-related organelles complex 1 subunit 1)
- bra-1 (MYND-type domain-containing protein)
- bud-31 (Protein BUD31 homolog)
- C56E6.2 (Ras-related protein Rab-21)
- cap-2 (F-actin-capping protein subunit beta)
- cav-1 (Caveolin;Caveolin-1)
- cdc-14 (Tyrosine-protein phosphatase cdc-14)
- cdk-4 (Cyclin-dependent kinase 4 homolog)
- cdl-1 (Histone RNA hairpin-binding protein)
- cdt-1 (CDT1 Geminin-binding domain-containing protein)
- cec-4 (Chromo domain-containing protein cec-4)
- ced-9 (Apoptosis regulator ced-9)
- cfim-1 (Cleavage and polyadenylation specificity factor subunit 5)
- cht-1 (putative endochitinase)
- cks-1 (Cyclin-dependent kinases regulatory subunit)
- copz-1 (putative coatomer subunit zeta)
- cyn-10 (Peptidyl-prolyl cis-trans isomerase 10)
- dct-1 (NIP3 homolog)
- dpff-1 (Zinc finger protein dpff-1)
- dpy-27 (Chromosome condensation protein dpy-27)
- dpy-30 (Dosage compensation protein dpy-30)
- dscc-1 (Sister chromatid cohesion protein DCC1)
- ekl-4 (DNA methyltransferase 1-associated protein 1)
- elof-1 (Transcription elongation factor 1 homolog)
- emc-6 (ER membrane protein complex subunit 6)
- exos-7 (Ribosomal RNA-processing protein 42)
- F22B5.10 (Calcium load-activated calcium channel homolog)
- F49C12.11 (Translation machinery-associated protein 7 homolog)
- F54E7.9 (N-terminal methionine N(alpha)-acetyltransferase NatE)
- flwr-1 (Calcium channel flower)
- fndc-1 (FUN14 domain-containing protein fndc-1)
- fox-1 (Sex determination protein fox-1)
- gfl-1 (YEATS domain-containing protein)
- gnrr-2 (G-protein coupled receptors family 1 profile domain-containing protein)
- gsp-2 (Serine/threonine-protein phosphatase PP1-beta)
- hel-1 (Spliceosome RNA helicase DDX39B homolog)
- his-72 (Histone H3.3 type 2)
- hlh-2 (Helix-loop-helix protein hlh-2)
- hmg-1.1 (HMG box domain-containing protein)
- hmg-1.2 (High mobility group protein 1.2)
- hrpa-1 (Heterogeneous nuclear ribonucleoprotein A1)
- hsb-1 (Heat shock factor-binding protein 1)
- kbp-2 (Mediator of RNA polymerase II transcription subunit 21)
- kin-10 (Casein kinase II subunit beta)
- lgg-1 (Protein lgg-1)
- lgg-3 (Ubiquitin-like protein atg-12)
- lin-37 (uncharacterized protein)
- lin-53 (putative histone-binding protein lin-53)
- lin-54 (CRC domain-containing protein;Protein lin-54)
- lnp-1 (Endoplasmic reticulum junction formation protein lunapark;Endoplasmic reticulum junction formation protein lunapark-1)
- lsm-1 (U6 snRNA-associated Sm-like protein LSm1)
- lsm-3 (U6 snRNA-associated Sm-like protein LSm3)
- lsy-2 (Zinc finger protein lsy-2)
- mag-1 (Protein mago nashi homolog)
- mdf-2 (HORMA domain-containing protein;Mitotic spindle assembly checkpoint protein MAD2A)
- mdt-10 (Mediator of RNA polymerase II transcription subunit 10)
- mdt-18 (Mediator of RNA polymerase II transcription subunit 18)
- memb-1 (Golgi SNAP receptor complex member 2 homolog memb-1)
- mig-2 (Ras-related C3 botulinum toxin substrate 1;Signal recognition particle protein)
- mis-12 (uncharacterized protein)
- mrg-1 (Mortality factor related protein 1)
- nrde-3 (Nuclear RNAi defective-3 protein)
- pap-1 (Poly(A) polymerase)
- pbrm-1 (Bromo domain-containing protein;HMG box domain-containing protein)
- pen-2 (Gamma-secretase subunit pen-2)
- phaf-1 (PHAF1 protein T01G9.2)
- phip-1 (Sex-regulated protein janus-B)
- pix-1 (SH3 domain-containing protein)
- pola-1 (DNA polymerase)
- R04A9.7 (Non-specific serine/threonine protein kinase)
- rab-14 (Ras-related protein Rab-14)
- rbm-22 (Pre-mRNA-splicing factor RBM22)
- repo-1 (Splicing factor 3A subunit 2)
- rnp-2 (RRM domain-containing protein)
- rnp-3 (RRM domain-containing protein)
- rnp-4 (RNA-binding protein rnp-4)
- rpb-7 (DNA-directed RNA polymerase II subunit RPB7)
- rpb-9 (DNA-directed RNA polymerase II subunit rpb-9)
- rsp-2 (putative splicing factor, arginine/serine-rich 2)
- rsp-4 (putative splicing factor, arginine/serine-rich 4)
- rsp-6 (putative splicing factor, arginine/serine-rich 6)
- sam-4 (BLOC-1-related complex subunit 5)
- sel-12 (Presenilin sel-12)
- set-1 (Histone-lysine N-methyltransferase set-1;SET domain-containing protein)
- sex-1 (Steroid hormone receptor family member cnr14)
- sftb-6 (Splicing factor 3B subunit 6-like protein)
- skr-1 (Skp1-related protein)
- smo-1 (Small ubiquitin-related modifier)
- sms-2 (Phosphatidylcholine:ceramide cholinephosphotransferase 2)
- snfc-5 (SWI/SNF Subunit INI1 DNA binding domain-containing protein)
- snr-1 (Small nuclear ribonucleoprotein Sm D3)
- snr-3 (Sm domain-containing protein;putative small nuclear ribonucleoprotein Sm D1)
- snr-4 (putative small nuclear ribonucleoprotein Sm D2)
- snrp-3 (U1 small nuclear ribonucleoprotein C)
- sorf-1 (Suppressor of organelle fusion 1)
- ssup-72 (RNA polymerase II subunit A C-terminal domain phosphatase ssup-72)
- swan-1 (WD_REPEATS_REGION domain-containing protein)
- sys-1 (Beta-catenin homolog sys-1)
- syx-3 (Putative syntaxin-3)
- taf-10 (Transcription initiation factor TFIID subunit 10)
- taf-12 (Transcription initiation factor TFIID subunit 12)
- tam-1 (RING-type domain-containing protein)
- tsp-21 (Tetraspanin-21)
- ubc-16 (Ubiquitin-conjugating enzyme E2 W)
- ubc-3 (UBC core domain-containing protein;UBIQUITIN_CONJUGAT_2 domain-containing protein)
- ubh-2 (Ubiquitin carboxyl-terminal hydrolase)
- unc-37 (Transcription factor unc-37)
- vhl-1 (von Hippel-Lindau tumor suppressor homolog)
- W09G3.8 (Immediate early response 3-interacting protein 1)
- zen-4 (Kinesin-like protein)
